Organism: Rattus norvegicus
Source: miEAA, miRWalk GO mature

microRNAs (3):
- rno-miR-1-3p
- rno-miR-206-3p
- rno-miR-320-3p

microRNA set: GO0051450 myoblast proliferation
